# antibiotic metabolic process

Organism: Homo sapiens
Source: Gene Ontology annotations
Aspect: biological process
Evidence codes: IDA direct assay; IEA electronic annotation

The chemical reactions and pathways involving an antibiotic, a substance produced by or derived from certain fungi, bacteria, and other organisms, that can destroy or inhibit the growth of other microorganisms.

Genes annotated directly (1):
- DPEP1 (dipeptidase 1): involved in, IDA PMID:6334084; IDA PMID:8737157; IEA

Identifier: GO:0016999
Synonyms: antibiotic metabolism
Parent terms: is a metabolic process
